HeadandNeck_Cloos06_52genes_ExposureToBleomycin
Homo sapiens, GeneSigDB

Table 1. Genes with Differential Expression as a Result of Exposure to Bleomycin Analyzed in 14 Lymphoblastoid Cell Lines NOTE: The 52 most significantly different genes are shown (P </= 0.002  two-sided tested).

Tissue: Head and Neck Cancer
Study organism: Human
Platform: Custom cDNA Array
Source paper: PMID 16513838, Table11

Genes (47):
ACSL1, ADAMTS9, ANKFY1, BBC3, BST2, CAMK1, CCNA2, CCNB2, CD37, CD53, CDC25B, CDKN1A, CENPA, CSNK2A1, CX3CL1, DCTN2, EIF4G2, ELAVL1, FDXR, FKBP4, H2AZ1, HDHD5, LAPTM4A, LTA4H, MORF4L2,
MRPS17, NEDD8, PIP5K1A, PLK1, POLH, PPM1D, PPP3CB, RAC1, RGS16, SF1, SIAH2, SSR2, TIMM10, TM9SF1, TM9SF2, TNFSF9, TPX2, UBE2G1, UBR1, XBP1, XPC, ZNF410
